Organism: Homo sapiens
Source: miEAA, NPInter mature

microRNAs (82):
hsa-miR-6866-3p hsa-miR-891b hsa-miR-339-3p hsa-miR-509-3p hsa-miR-183-3p hsa-miR-4770 hsa-miR-548s hsa-miR-92a-1-5p hsa-miR-1910-5p hsa-miR-665 hsa-miR-582-3p hsa-miR-3127-5p hsa-miR-1182 hsa-miR-34a-3p hsa-miR-133b hsa-miR-627-5p hsa-miR-198 hsa-miR-362-3p hsa-miR-1205 hsa-miR-185-3p hsa-miR-383-5p hsa-miR-204-5p hsa-miR-30c-1-3p hsa-miR-563 hsa-miR-588
hsa-miR-211-5p hsa-miR-455-3p hsa-miR-3151-5p hsa-miR-449b-3p hsa-miR-27b-3p hsa-miR-449c-3p hsa-miR-133a-3p hsa-miR-380-3p hsa-miR-19a-3p hsa-miR-603 hsa-miR-518c-3p hsa-miR-1911-3p hsa-miR-508-3p hsa-miR-3155a hsa-miR-505-3p hsa-miR-1253 hsa-miR-4311 hsa-miR-30c-2-3p hsa-miR-1224-3p hsa-miR-143-3p hsa-miR-188-3p hsa-miR-2909 hsa-miR-574-3p hsa-miR-449a hsa-miR-9-3p
hsa-miR-2115-3p hsa-miR-4314 hsa-miR-128-3p hsa-miR-500b-5p hsa-miR-155-3p hsa-miR-520h hsa-miR-520g-3p hsa-miR-6088 hsa-miR-765 hsa-miR-3158-3p hsa-miR-657 hsa-miR-122-3p hsa-miR-199a-3p hsa-miR-19b-1-5p hsa-miR-623 hsa-miR-589-3p hsa-miR-296-3p hsa-miR-3173-3p hsa-miR-544a hsa-miR-641 hsa-miR-600 hsa-miR-34c-3p hsa-miR-377-3p hsa-miR-486-3p hsa-miR-148b-3p
hsa-miR-10b-3p hsa-miR-610 hsa-miR-924 hsa-miR-125b-2-3p hsa-miR-130a-3p hsa-miR-509-3-5p hsa-miR-34b-3p

microRNA set: DNAJB1
